Kinase: BRSK1 (BR serine/threonine kinase 1)
Organism: Homo sapiens
Source: KEA3, PTMsigDB library
Content: substrates from PTMsigDB

Substrates (6):
BRSK1, CDC25B, CDC25C, PRKAA1, TUBG1, WEE1
